# Extra-osseous Ewing's sarcoma

Organism: Homo sapiens
Source: DisGeNET, curated associations
Class: Neoplastic Process

Associated genes (4):
- EWSR1 (EWS RNA binding protein 1): score 0.34; ORPHANET; 1 papers
- ERG (ETS transcription factor ERG): score 0.31; ORPHANET; 1 papers
- FLI1 (Fli-1 proto-oncogene, ETS transcription factor): score 0.31; ORPHANET; 4 papers
- SMARCA5 (SNF2 related chromatin remodeling ATPase 5): score 0.31; ORPHANET; 1 papers

UMLS: C0279980
